negative regulation of hydrogen peroxide biosynthetic process (GO:0010730)
Homo sapiens, miEAA, GO Annotations indirect mature

microRNAs (41):
- hsa-miR-371b-5p
- hsa-miR-4293
- hsa-miR-6792-5p
- hsa-let-7g-3p
- hsa-miR-4999-5p
- hsa-miR-1827
- hsa-miR-6843-3p
- hsa-miR-93-3p
- hsa-miR-431-5p
- hsa-miR-34c-3p
- hsa-miR-3924
- hsa-miR-371a-5p
- hsa-miR-128-3p
- hsa-miR-6841-3p
- hsa-miR-106b-5p
- hsa-miR-616-5p
- hsa-miR-510-5p
- hsa-miR-1915-5p
- hsa-miR-500a-3p
- hsa-miR-6848-3p
- hsa-miR-4718
- hsa-miR-4503
- hsa-miR-4649-3p
- hsa-miR-3663-5p
- hsa-miR-1208
- hsa-miR-6131
- hsa-miR-5690
- hsa-miR-4742-3p
- hsa-miR-372-5p
- hsa-miR-125a-3p
- hsa-miR-4433a-3p
- hsa-miR-6760-3p
- hsa-let-7a-2-3p
- hsa-miR-544b
- hsa-miR-373-5p
- hsa-miR-1537-5p
- hsa-miR-3664-3p
- hsa-miR-5580-3p
- hsa-miR-502-5p
- hsa-miR-512-5p
- hsa-miR-584-5p
